Gene list: Cystathioninuria
Species: Homo sapiens
Database: Harmonizome dataset DISEASES Text-mining Gene-Disease Association Evidence Scores 2025
Description: An elevated urinary concentration of cystathionine. (Human Phenotype Ontology, HP_0003153)
Set type: disease
Association: gene-disease associations from automated text-mining of biomedical literature
Measurement: association by text-mining

Genes (57):
CTH CBS MPST ARMCX5 DNAJC8 NLE1 ZNF460 TBCK TST DGUOK SQOR AMT GMPR TRIM66 GRSF1 PCBD1 TMCO1 CARS2 MAT1A SUOX CCDC60 RPIA PDP2 MTHFR PPP2R1B
ADSL ETHE1 CDO1 PDP1 AS3MT HMGCL BIVM-ERCC5 OAT ASNS ERCC5 MLYCD GMPS GLDC SLC6A14 OPLAH MEAK7 DAO TXN CCNG2 ATG3 MMADHC CARS1 PTGR2 MSRB2 NSDHL
MTR HADHA NTHL1 SH2D1B KIF27 KPNA2 MOCS3
